Gene list: phenotypic
Species: Homo sapiens
Database: Harmonizome dataset GeneRIF Biological Term Annotations
Set type: biological term
Association: gene-biological term associations from literature-supported statements describing functions of genes
Measurement: association by literature curation

Genes (610):
AAAS, AARS2, ABCA2, ABCC6, ACADS, ACE, ACTA2, ACTG2, ACTN3, ADA, ADAMTS18, ADGRG1, ADGRV1, AGL, AGR2, AGTR1, AIP, AIRE, AK1, AKT1, ALDH18A1, ALDH1A3, ALDH7A1, AMACR, AMER1,
ANGPTL4, APC, APOA5, APOB, APOC1, APOE, APP, AR, ARMS2, ARX, ASAH1, ATM, ATP13A2, ATP1A2, ATP1A3, ATP2A2, ATP5PF, ATP7B, ATXN2, AUH, B3GAT1, BAP1, BBC3, BCHE, BCL2,
BDNF, BEST1, BMP4, BMPR1A, BRAF, BRAP, BRCA1, BRCA2, BSCL2, C3, C9orf72, CACNA1A, CACNA1C, CACNA1F, CAPN10, CAV1, CAVIN1, CBL, CCL21, CCL3L1, CCL4L2, CCL5, CCND1, CCR5, CCR7,
CD14, CD151, CD24, CD27, CD34, CD4, CD44, CD9, CDH1, CDKN1A, CDKN2A, CDX2, CEBPA, CFH, CFTR, CHD7, CHD8, CHM, CHN1, CHRNA5, CIITA, CISD2, CLCN1, CLDN4, CMA1,
COCH, COL11A1, COL17A1, COL1A1, COL1A2, COL2A1, COL4A1, COL4A5, COLQ, COMP, COMT, COQ10A, COX20, CPT2, CREBBP, CREG1, CRLF1, CRTC1, CRX, CRYBB2, CRYGC, CRYGD, CTLA4, CTNNB1, CTRL,
CTSD, CX3CL1, CXCL12, CXCL8, CXCR4, CYB5A, CYB5R3, CYP11B1, CYP11B2, CYP1A2, CYP1B1, CYP2B6, CYP2C19, CYP3A4, CYP3A5, CYP7B1, DDIT3, DES, DNMT1, DNMT3A, DNMT3B, DOK7, DPY30, DRD3, DRD4,
DYNC1H1, DYNC2H1, DYSF, EBAG9, EBP, EFEMP2, EFNB1, EGF, EGFR, EIF5A2, ELN, EMC7, ENPP1, EPHB6, EPHX1, EPO, ERCC2, ERCC3, ERG, ESR1, ESR2, ETS2, EWSR1, EYA1, F11,
F8, F9, FBN1, FCGR2B, FECH, FGB, FGF14, FGFR1, FGFR3, FHL1, FLNA, FLT4, FMR1, FN1, FNBP1L, FOXC2, FOXM1, FOXP3, FPR1, FREM1, FRMD7, FSHB, FZD4, G6PC3, GAA,
GALNS, GATA1, GATA3, GATA4, GBA1, GCH1, GCK, GFAP, GH1, GJB1, GJB2, GLI2, GLI3, GLTP, GNAI3, GNAS, GNE, GPC3, GRIN2A, GRN, GSTM1, GTF2H5, GUCA1B, GUCY2D, HAS1,
HAS2, HBA1, HBA2, HDAC8, HERC2, HESX1, HEY1, HEY2, HFE, HGF, HIF1A, HLA-DQA1, HLA-DRB1, HLA-E, HMOX1, HNF1A, HNF1B, HNF4A, HNMT, HOXD13, HP, HPRT1, HTRA1, HTT, IDH1,
IDH2, IER3IP1, IFITM5, IGF1, IGF2R, IL10, IL18, IL1A, IL1B, IL2, IL23R, IL2RA, IL4, IL6, IRAK1, IRS1, IRS2, ITGA3, ITGA5, ITGA6, ITGAE, ITGB1, ITGB4, ITM2A, JAG2,
JAK2, JUP, KCNH2, KCNJ2, KCNN3, KCNN4, KCNQ1OT1, KIF1B, KIR3DL1, KIR3DS1, KMT2D, KRAS, KRT16, KRT6A, KRT8, LAG3, LAMA3, LAMB3, LAMC2, LAMP2, LGI1, LGR5, LHX3, LILRB4, LMNA,
LOXL1, LPL, LRP1, LRRK2, LYVE1, MAF, MAP3K7, MAPK1, MAPK3, MAPT, MC1R, MC4R, MDM2, MECP2, MEFV, MFRP, MIF, MIR146A, MIR149, MIR200C, MIR206, MIR31, MIR663A, MITF, MLH1,
MMP14, MMP2, MMP3, MMP9, MNDA, MOG, MPZ, MR1, MSH2, MSN, MT-ND1, MT-ND4, MT-ND6, MT-TK, MT-TL1, MTHFR, MTM1, MTNR1B, MTOR, MUTYH, MYC, MYCN, MYEOV, MYH10, MYH2,
MYH7, MYL2, MYL3, MYT1L, NAGA, NAT1, NAT2, NCAM1, NCF2, NDP, NEK1, NET1, NF1, NFAT5, NFATC2, NFKB1, NGF, NIPBL, NKX2-1, NKX2-5, NLGN4X, NLRP3, NOD2, NOS1, NOS3,
NOTCH1, NOTCH3, NOTCH4, NPC2, NPM1, NPY, NR0B1, NR2E3, NR3C1, NR3C2, NR4A2, NR5A1, NRAS, NSD1, NUP214, NYX, OCA2, OCRL, OPA1, OPN3, OPRK1, PABPN1, PAFAH1B1, PATZ1, PAX2,
PAX3, PAX5, PAX6, PAX9, PCDH19, PCMTD1, PCSK1, PCSK9, PDCD1, PDE1B, PDE4D, PDE6B, PDGFB, PDGFD, PDGFRB, PDX1, PER3, PIM1, PINK1, PKP2, PLCB1, PLCB4, PLCG1, PLEC, PLEKHA7,
PLP1, PMP22, PON1, PORCN, POSTN, POU1F1, PPARA, PPARD, PPARG, PPM1D, PPP3R1, PRKAR1A, PRKAR2A, PRNP, PROM1, PROP1, PRPS1, PRRT2, PSEN1, PSEN2, PTCH1, PTEN, PTGS2, PTH, PTK2,
PTK7, PTPN11, PTPN2, QKI, RAF1, RAPSN, RB1, RBPJ, RCOR1, RDH12, RDH5, REST, RET, RFC1, RGS4, RIN2, RMRP, RNU4ATAC, RPE65, RPGR, RPGRIP1L, RPS19, RRM2, RS1, RTN4,
RUNX1, RYR2, S100A4, SACK1H, SAR1B, SBDS, SCN1A, SCN4A, SCN5A, SCN9A, SELE, SEPTIN9, SERPINA1, SET, SETX, SGCG, SHBG, SHH, SHOX, SIM1, SIRT1, SKIC3, SLC12A1, SLC15A1, SLC16A2,
SLC19A3, SLC20A1, SLC22A25, SLC22A9, SLC25A13, SLC26A2, SLC26A4, SLC26A6, SLC2A1, SLC30A8, SLC3A1, SLC6A4, SLC7A9, SLC9A6, SLCO1A2, SMAD2, SMAD3, SMAD4, SMC1A, SMN2, SMPD1, SMPX, SMTN, SNTG2, SOCS3,
SOD1, SOD2, SOX10, SOX2, SPARC, SPAST, SPG11, SPINK1, SPP1, SPRY1, SPRY4, SRD5A2, SRF, SRI, STAR, STAT3, STAT4, STK11, SUCLG1, SUMF1, TAS2R38, TBC1D7, TBP, TBX1, TBX5,
TCF4, TCP1, TERT, TFAP2A, TFB1M, TGFB1, TGFBI, TGFBR1, TGFBR2, TGM1, THAP1, THRA, TIMP1, TLR2, TLR4, TNF, TNFRSF1A, TNFRSF9, TNS3, TNXB, TP53, TP63, TPM2, TRAPPC9, TRAT1,
TREML1, TRMU, TRNT1, TRPV4, TSHR, TTBK2, TTR, TUBB4A, TWIST1, TXN, TYMS, U2AF1, UBA1, UBE2I, UBR1, UNC5C, USF2, USH2A, VCP, VHL, VIM, VIP, VWF, WNT10A, WNT5A,
WT1, WWOX, WWTR1, YAP1, YARS2, YBX1, ZBP1, ZEB2, ZFYVE26, ZNF804A
